Organism: Arabidopsis thaliana
Source: Gene Ontology annotations
Aspect: biological process
Evidence codes: IEA electronic annotation; IMP mutant phenotype

Genes annotated directly (1):
- AT4G35910 (Adenine nucleotide alpha hydrolases-like superfamily protein): acts upstream of or within, IMP PMID:24774365 | involved in, IEA

Genes annotated directly: involved in, IEA (5):
AT2G45695 CNX5 ROL5 AT1G76170 AT3G61113

Further genes annotated to more specific terms (2):
- MST1 (mercaptopyruvate sulfurtransferase 1)
- RDH2 (rhodanese homologue 2)

GO term: tRNA thio-modification
The addition a sulfur atom to a nucleotide in a tRNA molecule.
Identifier: GO:0034227
Synonyms: tRNA thiolation
Parent terms: is a tRNA modification
Child terms with annotated genes: tRNA wobble position uridine thiolation (6)
